# nucleosome organization

Organism: Homo sapiens
Source: Harmonizome dataset GO Biological Process Annotations 2023
Set type: biological process
Association: gene-biological process associations from curated gene annotations
Measurement: association by literature curation

A process that is carried out at the cellular level which results in the assembly, arrangement of constituent parts, or disassembly of one or more nucleosomes. (Gene Ontology, GO_0034728)

Genes (76):
H2AX, H2BC13, NAP1L4, H2BC8, H2BC15, NAA60, H2BC14, SMARCA5, CHD2, H2BC17, H2AC25, H2BC11, ASF1A, SOX9, NFE2, SUPT16H, POLE3, TNP1, H2BC21, SUPT6H, SMARCB1, SART3, SMARCA4, CHAF1B, MCM3AP,
GRWD1, SMARCC1, NAP1L3, RSF1, CHRAC1, NAP1L1, UBN1, ARID2, RBBP4, H3C1, H4C7, DAXX, H3-3A, ARID1A, SETD2, PADI4, KAT6B, SET, SMARCD2, BRD2, HAT1, BAZ1A, MACROH2A1, SMARCE1, SMARCC2,
DNAJC9, ATRX, HMGB2, SSRP1, SMARCD3, SMARCD1, H4C9, H2BC3, SPTY2D1, H3C14, HIRA, CHAF1A, ANP32B, LIN54, H2BC1, NPM1, CHD1, HMGA1, ASF1B, NASP, H2AB1, H2AB3, CABIN1, NAP1L2, H3-4,
H2BC9

Link: http://amigo.geneontology.org/amigo/term/GO_0034728
